Organism: Drosophila melanogaster
Source: FlyBase gene groups

Members (2):
- mIF2
- mIF3

Gene group: Mitochondrial translation initiation factors (TLNF-MIF)
Identifier: FBgg0000577
Parent terms: subgroup of Mitochondrial translation factors (TLNF-M)
